Organism: Homo sapiens
Source: Enrichr library Orphanet Augmented 2021
Set type: genes associated with a disease
Resource: http://www.orphadata.org/

Genes (100):
TMEM151B, SCN2B, KCNJ3, HTR5A, TMEM235, KCNJ9, CA10, TCEAL6, SNTG1, VSTM2B, ATP2B3, C1QL2, MYT1L, FUT9, GABBR2, SLC39A12, GFAP, TMEM278, NCAN, AMER3, CELF5, CALY, GPR62, RIT2, MIR9-1HG,
CABP7, NSG2, SLCO1A2, PSD2, GPR37L1, TMEM130, TTC9B, GRIA2, RBFOX1, LGI1, AMER2, MAG, RBFOX3, TTYH1, OPALIN, CLVS1, MOBP, HRH3, B3GAT2, GRM3, CPNE6, SVOP, CNDP1, PIRT, DIRAS2,
NTSR2, ZNF536, RFX4, GABRG2, SCN3B, SCRT1, TCEAL5, DOC2A, ATP1B2, GABRG1, CLVS2, CACNG3, FRRS1L, SLC1A2, ST8SIA3, CELF4, MMD2, SLITRK2, ST18, SLC24A2, TNR, CAMK2A, STMN4, INSYN1, ELAVL3,
GPM6A, NEUROD2, NKX6-2, APC2, PMP2, HPCA, CAMK2B, NKAIN2, ANKS1B, OPCML, CASKIN1, SLITRK1, LY6H, HAPLN2, MOG, GABRA1, TMEM229A, MT3, ADGRA1, ATCAY, DPP6, LRRC4C, CNTN2, CAMTA1, HEPACAM

Gene list: NKX6-2-related autosomal recessive hypomyelinating leukodystrophy ORPHA:527497
